Organism: Homo sapiens
Source: Enrichr library lncHUB lncRNA Co-Expression
Set type: genes whose expression correlates most with the named gene across public RNA-seq samples
Resource: https://amp.pharm.mssm.edu/lnchub/

Genes (100):
AIP ANAPC15 B3GAT3 BACC1 BATF BFSP2 BLK BORCS8-MEF2B C11orf98 CCDC12 CCDC142 CD19 CD22 CD27 CD48 CD72 CD79A CD83 CHMP4A CLECL1 COPE CORO1A CORO1B CSK CXCR5
DNAJC4 DTNB DTNBP1 EBI3 EDF1 EIF2B4 EMC9 FAU FCRL3 GTSF1L HCST HLA-DOB ICAM3 IGFLR1 IL21R INO80B-WBP1 ISG20 LAMTOR4 LBHD1 LENG1 LIMD2 LSM10 LTA MAP4K1 MEF2B
MPG MRPL52 MRPL53 NAA38 NDUFA11 NDUFA13 NOSIP NSMCE1 NUDT18 NUDT22 OR8D4 P2RX5 PEX16 PIH1D1 POU2AF1 POU2AF2 PTPRCAP PTRHD1 RFXANK RGS13 RPS19BP1 RPS9 SEC61B SELENOH SEMA4A
SERPINA9 SF3B5 SH2B2 SHISAL2A SMDT1 SS18L2 SSNA1 SSR4 TFEB TFPT TLR9 TNFRSF13C TRAPPC6A TREX1 TRPT1 TSSC4 TZMP1 UBXN1 UQCC3 VPREB3 YBEY YJU2 ZBTB32 ZNF581 ZNHIT2

Set: DTNB-AS1
